Structure: P11.aaap
Species: Caenorhabditis elegans
Database: Alliance of Genome Resources curated wild-type expression
Description: post-embryonic cell of pedigree P11.aaap
Identifier: WBbt:0007227
Parent terms: is a apoptotic cell; is a post-embryonic cell

Genes expressed here (3):
- pag-3 (Zinc finger protein GFI1 homolog pag-3): (Nematoda Life Stage, immunohistochemistry) PMID:11923211
- ceh-20 (Homeobox protein ceh-20): (Nematoda Life Stage, in situ reporter) PMID:16421192
- mab-5 (Homeobox protein mab-5): (Nematoda Life Stage, immunohistochemistry) PMID:8103754
